Organism: Homo sapiens
Source: GenCC gene-disease validity submissions

Genes (1):
- MBTPS2 (membrane bound transcription factor peptidase, site 2): limited (x-linked, Ambry Genetics); strong (x-linked, Labcorp Genetics (formerly Invitae)) PMID:27380894; strong (x-linked, PanelApp Australia) PMID:19361614 PMID:21426410

Disease: osteogenesis imperfecta, type 19
Identifier: MONDO:0049223
